Organism: Mus musculus
Source: Alliance of Genome Resources curated wild-type expression
Aspect: anatomical structure

Genes expressed here (171):
- A630012P03Rik: (TS23, RNA in situ) PMID:21267068
- Abtb2 (ankyrin repeat and BTB domain containing 2): (TS23, RNA in situ) PMID:21267068
- Adamts15: (TS23, RNA in situ) PMID:21267068
- Agt: (TS23, RNA in situ) PMID:21267068
- Anxa8: (TS23, RNA in situ) PMID:21267068
- Aqp1: (TS23, RNA in situ) PMID:21267068
- Arf4: (TS23, RNA in situ) PMID:21267068
- Asb4: (TS23, RNA in situ) PMID:21267068
- BC006965: (TS23, RNA in situ) PMID:21267068
- Bnip3: (TS23, RNA in situ) PMID:21267068
- Btbd3: (TS23, RNA in situ) PMID:21267068
- C1qtnf1: (TS23, RNA in situ) PMID:21267068
- Ca3: (TS23, RNA in situ) PMID:21267068
- Cacna2d2: (TS23, RNA in situ) PMID:21267068
- Ccn2: (TS23, RNA in situ) PMID:21267068
- Cep152: (TS23, RNA in situ) PMID:21267068
- Chad: (TS23, RNA in situ) PMID:21267068
- Chrd: (TS21, RNA in situ) PMID:10767089
- Clec3a: (TS23, RNA in situ) PMID:21267068
- Cmtm5: (TS23, RNA in situ) PMID:21267068
- Cnmd: (TS23, RNA in situ) PMID:21267068
- Col27a1: (TS23, RNA in situ) PMID:21267068
- Col2a1: (TS23, RNA in situ) PMID:21267068
- Col8a1 (collagen, type VIII, alpha 1): (TS23, RNA in situ) PMID:21267068
- Col9a1: (TS23, RNA in situ) PMID:21267068
- Col9a2: (TS23, RNA in situ) PMID:21267068
- Crabp2: (TS23, RNA in situ) PMID:21267068
- Creb5: (TS23, RNA in situ) PMID:21267068
- Cspg4: (TS23, RNA in situ) PMID:21267068
- Csrp1: (TS23, RNA in situ) PMID:21267068
- Daam2: (TS23, RNA in situ) PMID:21267068
- Edar: (TS23, RNA in situ) PMID:21267068
- Egfr: (TS23, RNA in situ) PMID:21267068
- Eme1: (TS23, RNA in situ) PMID:21267068
- Epyc: (TS23, RNA in situ) PMID:21267068
- Eva1b: (TS23, RNA in situ) PMID:21267068
- Ext1: (TS23, RNA in situ) PMID:21267068
- Ezr: (TS23, RNA in situ) PMID:21267068
- Fabp5: (TS23, RNA in situ) PMID:21267068
- Fap (fibroblast activation protein): (TS23, RNA in situ) PMID:21267068
- Fat1: (TS23, RNA in situ) PMID:21267068
- Fbln7: (TS23, RNA in situ) PMID:21267068
- Fdps: (TS23, RNA in situ) PMID:21267068
- Fhod3: (TS23, RNA in situ) PMID:21267068
- Fibin: (TS23, RNA in situ) PMID:21267068
- Fkbp9: (TS23, RNA in situ) PMID:21267068
- Flnb: (TS23, RNA in situ) PMID:21267068
- Flrt3: (TS23, RNA in situ) PMID:21267068
- Fmod: (TS23, RNA in situ) PMID:21267068
- Fn1: (TS23, RNA in situ) PMID:21267068
- Fosl2: (TS23, RNA in situ) PMID:21267068
- Foxc2: (TS23, RNA in situ) PMID:21267068
- Foxd1: (TS23, RNA in situ) PMID:21267068
- Foxf1: (TS23, RNA in situ) PMID:21267068
- Foxf2: (TS23, RNA in situ) PMID:21267068
- Foxp2: (TS23, RNA in situ) PMID:21267068
- Foxp4: (TS23, RNA in situ) PMID:21267068
- Fry (FRY microtubule binding protein): (TS23, RNA in situ) PMID:21267068
- Fzd4: (TS23, RNA in situ) PMID:21267068
- Gabarapl1: (TS23, RNA in situ) PMID:21267068
- Gale: (TS23, RNA in situ) PMID:21267068
- Gdf10: (TS23, RNA in situ) PMID:21267068
- Gfra1: (TS23, RNA in situ) PMID:21267068
- Glcci1: (TS23, RNA in situ) PMID:21267068
- Gli3: (TS23, RNA in situ) PMID:21267068
- Gna14: (TS23, RNA in situ) PMID:21267068
- Gpr85: (TS23, RNA in situ) PMID:21267068
- Grin3a: (TS23, RNA in situ) PMID:21267068
- Gsta4: (TS23, RNA in situ) PMID:21267068
- Hmg20a: (TS23, RNA in situ) PMID:21267068
- Hmga2: (TS23, RNA in situ) PMID:21267068
- Htr3a: (TS23, RNA in situ) PMID:21267068
- Ier5l: (TS23, RNA in situ) PMID:21267068
- Igsf10: (TS23, RNA in situ) PMID:21267068
- Ism1: (TS23, RNA in situ) PMID:21267068
- Itgb8: (TS23, RNA in situ) PMID:21267068
- Itgbl1: (TS23, RNA in situ) PMID:21267068
- Ivns1abp: (TS23, RNA in situ) PMID:21267068
- Jdp2: (TS23, RNA in situ) PMID:21267068
- Kdelr2: (TS23, RNA in situ) PMID:21267068
- Litaf: (TS23, RNA in situ) PMID:21267068
- Lmnb1: (TS23, RNA in situ) PMID:21267068
- Loxl3: (TS23, RNA in situ) PMID:21267068
- Lpar4: (TS23, RNA in situ) PMID:21267068
- Ltv1: (TS23, RNA in situ) PMID:21267068
- Matn3 (matrilin 3): (TS23, RNA in situ) PMID:21267068
- Mef2c: (TS23, RNA in situ) PMID:21267068
- Mir140 (microRNA 140): (TS23, RNA in situ) PMID:21267068
- Mir770: (TS23, RNA in situ) PMID:21267068
- Mn1: (TS23, RNA in situ) PMID:21267068
- Mrpl17: (TS23, RNA in situ) PMID:21267068
- Mtcl1: (TS23, RNA in situ) PMID:21267068
- Ncmap: (TS23, RNA in situ) PMID:21267068
- Nefl: (TS23, RNA in situ) PMID:21267068
- Nell2: (TS23, RNA in situ) PMID:21267068
- Ntm: (TS23, RNA in situ) PMID:21267068
- Ntn1: (TS23, RNA in situ) PMID:21267068
- P3h1: (TS23, RNA in situ) PMID:21267068
- P3h2: (TS23, RNA in situ) PMID:21267068
- Pabir2: (TS23, RNA in situ) PMID:21267068
- Pamr1: (TS23, RNA in situ) PMID:21267068
- Papss2 (3'-phosphoadenosine 5'-phosphosulfate synthase 2): (TS23, RNA in situ) PMID:21267068
- Pax1: (TS23, RNA in situ) PMID:21267068
- Pax9: (TS22, RNA in situ) PMID:7649395; (TS23, RNA in situ) PMID:21267068
- Pcolce2: (TS23, RNA in situ) PMID:21267068
- Pdgfa: (TS23, RNA in situ) PMID:21267068
- Pdlim5: (TS23, RNA in situ) PMID:21267068
- Pdpn (podoplanin): (TS23, RNA in situ) PMID:21267068
- Pfkl: (TS23, RNA in situ) PMID:21267068
- Pfkp: (TS23, RNA in situ) PMID:21267068
- Phlda1: (TS23, RNA in situ) PMID:21267068
- Phyhip: (TS23, RNA in situ) PMID:21267068
- Plod1: (TS23, RNA in situ) PMID:21267068
- Plod2: (TS23, RNA in situ) PMID:21267068
- Podn: (TS23, RNA in situ) PMID:21267068
- Pou3f3: (TS23, RNA in situ) PMID:21267068
- Prlr: (TS23, RNA in situ) PMID:21267068
- Prss23: (TS23, RNA in situ) PMID:21267068
- Ptgfrn: (TS23, RNA in situ) PMID:21267068
- Ptpn14: (TS23, RNA in situ) PMID:21267068
- Rab11fip4: (TS23, RNA in situ) PMID:21267068
- Rarg: (TS23, RNA in situ) PMID:21267068
- Rcn2: (TS23, RNA in situ) PMID:21267068
- Rflna: (TS23, RNA in situ) PMID:21267068
- Rgmb: (TS23, RNA in situ) PMID:21267068
- Rspo2: (TS23, RNA in situ) PMID:21267068
- Runx1: (TS23, RNA in situ) PMID:21267068
- Runx3: (TS23, RNA in situ) PMID:21267068
- Scd3 (stearoyl-coenzyme A desaturase 3): (TS23, RNA in situ) PMID:21267068
- Scn5a: (TS23, RNA in situ) PMID:21267068
- Scrg1 (scrapie responsive gene 1): (TS23, RNA in situ) PMID:21267068
- Sema6a: (TS23, RNA in situ) PMID:21267068
- Serpina3k: (TS23, RNA in situ) PMID:21267068
- Serpina3m: (TS23, RNA in situ) PMID:21267068
- Serpina3n: (TS23, RNA in situ) PMID:21267068
- Slc22a4: (TS23, RNA in situ) PMID:21267068
- Slc27a1: (TS23, RNA in situ) PMID:21267068
- Slc2a1: (TS23, RNA in situ) PMID:21267068
- Slc35e3 (solute carrier family 35, member E3): (TS23, RNA in situ) PMID:21267068
- Slc39a14: (TS23, RNA in situ) PMID:21267068
- Slc5a5: (TS23, RNA in situ) PMID:21267068
- Smoc1: (TS23, RNA in situ) PMID:21267068
- Sned1: (TS23, RNA in situ) PMID:21267068
- Sorbs1: (TS23, RNA in situ) PMID:21267068
- Sorbs2: (TS23, RNA in situ) PMID:21267068
- Sox8: (TS23, RNA in situ) PMID:21267068
- Sox9: (TS21, RNA in situ) PMID:7704017; (TS23, RNA in situ) PMID:21267068
- Srpx: (TS23, RNA in situ) PMID:21267068
- Stat3: (TS23, RNA in situ) PMID:21267068
- Stc1 (stanniocalcin 1): (TS23, RNA in situ) PMID:21267068
- Stxbp6: (TS23, RNA in situ) PMID:21267068
- Supt16: (TS23, RNA in situ) PMID:21267068
- Tgfb3: (TS24, RNA in situ) PMID:1707784; (TS22, RNA in situ) PMID:1707784
- Tgfbi: (TS25, RNA in situ) PMID:12963107
- Tgif2: (TS23, RNA in situ) PMID:21267068
- Thbd: (TS23, RNA in situ) PMID:21267068
- Thbs1 (thrombospondin 1): (TS23, RNA in situ) PMID:21267068
- Tmtc2: (TS23, RNA in situ) PMID:21267068
- Tnc: (TS23, RNA in situ) PMID:21267068
- Tns3: (TS23, RNA in situ) PMID:21267068
- Tox: (TS23, RNA in situ) PMID:21267068
- Tpm1: (TS23, RNA in situ) PMID:21267068
- Tram2 (translocating chain-associating membrane protein 2): (TS23, RNA in situ) PMID:21267068
- Trps1: (TS23, RNA in situ) PMID:21267068
- Trpv4: (TS23, RNA in situ) PMID:21267068
- Unc13c: (TS23, RNA in situ) PMID:21267068
- Uqcrh: (TS23, RNA in situ) PMID:21267068
- Vill: (TS23, RNA in situ) PMID:21267068
- Zbtb35: (TS23, RNA in situ) PMID:21267068
- Zc3h7a: (TS23, RNA in situ) PMID:21267068
- Zfhx3 (zinc finger homeobox 3): (TS23, RNA in situ) PMID:21267068

Further genes annotated to more specific terms (23):
Bmp6, Bmpr1b, Col10a1, Col1a1, Col6a3, Col6a6, Dhrs3, Dpt, Fgfr2, Fgfr3, Foxc1, Foxl1, Gata6, Hoxb6, Hoxb8, Hoxd8, Ihh, Lasp1, Lef1, Lrrtm1, Ndnf, Nsg2, Pthlh

Structure: axial skeleton tail region
Identifier: EMAPA:18043
Parent terms: part of axial skeleton; part of tail skeleton
Child terms with annotated genes: tail vertebral cartilage condensation (9); tail vertebral pre-cartilage condensation (16); tail vertebra (13); tail intervertebral disc (1)
